Organism: Homo sapiens
Source: Harmonizome dataset GO Molecular Function Annotations 2023
Set type: molecular function
Association: gene-molecular function associations from curated gene annotations
Measurement: association by literature curation

Genes (15):
- SLC13A5 (solute carrier family 13 member 5)
- SLC1A4 (solute carrier family 1 member 4)
- SLC25A10 (solute carrier family 25 member 10)
- SLC13A2 (solute carrier family 13 member 2)
- SLC25A13 (solute carrier family 25 member 13)
- SLC25A12 (solute carrier family 25 member 12)
- SLC25A18 (solute carrier family 25 member 18)
- SLC1A5 (solute carrier family 1 member 5)
- SLC1A6 (solute carrier family 1 member 6)
- UCP2 (uncoupling protein 2)
- SLC25A22 (solute carrier family 25 member 22)
- SLC13A3 (solute carrier family 13 member 3)
- SLC16A1 (solute carrier family 16 member 1)
- SLC25A11 (solute carrier family 25 member 11)
- SLC1A1 (solute carrier family 1 member 1)

Gene set: C4-dicarboxylate transmembrane transporter activity
Catalysis of the transfer of C4-dicarboxylate from one side of the membrane to the other. (Gene Ontology, GO_0015556)
Link: http://amigo.geneontology.org/amigo/term/GO:0015556
